Organism: Mus musculus
Source: miEAA, GO Annotations indirect mature

microRNAs (118):
mmu-miR-146a-5p, mmu-miR-466a-3p, mmu-miR-135a-2-3p, mmu-miR-466f-5p, mmu-miR-466n-3p, mmu-miR-302d-3p, mmu-miR-106b-5p, mmu-miR-34b-5p, mmu-miR-3110-5p, mmu-miR-466a-5p, mmu-miR-3085-3p, mmu-miR-291a-3p, mmu-miR-466l-5p, mmu-miR-876-5p, mmu-miR-24-3p, mmu-miR-297c-5p, mmu-miR-331-5p, mmu-miR-297b-5p, mmu-miR-26a-5p, mmu-miR-181d-5p, mmu-miR-669b-5p, mmu-miR-181a-5p, mmu-miR-466p-3p, mmu-miR-30a-5p, mmu-miR-27a-3p,
mmu-miR-3082-5p, mmu-miR-5127, mmu-miR-466i-5p, mmu-miR-3969, mmu-miR-3112-5p, mmu-miR-383-5p, mmu-miR-759, mmu-miR-1198-5p, mmu-miR-466h-5p, mmu-miR-377-3p, mmu-miR-146a-3p, mmu-miR-1199-5p, mmu-miR-9-5p, mmu-miR-677-5p, mmu-miR-149-5p, mmu-miR-466e-5p, mmu-miR-150-5p, mmu-miR-294-3p, mmu-miR-330-5p, mmu-miR-466e-3p, mmu-miR-324-3p, mmu-miR-466c-3p, mmu-miR-126a-5p, mmu-miR-3100-3p, mmu-miR-466d-3p,
mmu-miR-122-5p, mmu-miR-3089-5p, mmu-miR-340-5p, mmu-miR-124-3p, mmu-miR-30c-5p, mmu-miR-450b-5p, mmu-miR-106a-5p, mmu-miR-542-3p, mmu-miR-199a-5p, mmu-miR-5125, mmu-miR-297b-3p, mmu-miR-706, mmu-miR-743b-3p, mmu-miR-142a-5p, mmu-miR-20b-5p, mmu-miR-19b-3p, mmu-miR-466f, mmu-miR-669m-5p, mmu-miR-1306-5p, mmu-miR-129-1-3p, mmu-miR-216a-5p, mmu-miR-466b-3p, mmu-miR-376b-3p, mmu-miR-466j, mmu-miR-302a-3p,
mmu-miR-125a-5p, mmu-miR-302b-3p, mmu-miR-93-5p, mmu-miR-105, mmu-miR-743a-3p, mmu-miR-18a-5p, mmu-miR-17-5p, mmu-miR-126a-3p, mmu-miR-466d-5p, mmu-miR-144-3p, mmu-miR-452-5p, mmu-miR-5101, mmu-miR-326-3p, mmu-miR-466p-5p, mmu-miR-1b-5p, mmu-miR-128-3p, mmu-miR-199a-3p, mmu-miR-20a-5p, mmu-miR-466o-3p, mmu-miR-297a-5p, mmu-miR-129-2-3p, mmu-miR-541-5p, mmu-miR-466k, mmu-miR-27b-3p, mmu-miR-511-3p,
mmu-miR-1195, mmu-miR-467g, mmu-miR-466n-5p, mmu-miR-466i-3p, mmu-miR-466m-3p, mmu-miR-3064-5p, mmu-miR-5098, mmu-miR-5135, mmu-miR-143-3p, mmu-miR-301b-3p, mmu-miR-295-3p, mmu-miR-362-3p, mmu-miR-329-3p, mmu-miR-669m-3p, mmu-miR-466m-5p, mmu-miR-216b-5p, mmu-miR-1187, mmu-miR-136-5p

microRNA set: positive regulation of interleukin-2 production (GO:0032743)
